Gene list: troglitazone
Species: Homo sapiens
Database: Harmonizome dataset GeneRIF Biological Term Annotations
Set type: biological term
Association: gene-biological term associations from literature-supported statements describing functions of genes
Measurement: association by literature curation

Genes (20):
- ABCB1 (ATP binding cassette subfamily B member 1)
- ABCB11 (ATP binding cassette subfamily B member 11)
- ABCC2 (ATP binding cassette subfamily C member 2)
- ADIPOR1 (adiponectin receptor 1)
- CD40LG (CD40 ligand)
- CLEC7A (C-type lectin domain containing 7A)
- CXCL5 (C-X-C motif chemokine ligand 5)
- CYP2C8 (cytochrome P450 family 2 subfamily C member 8)
- EGFR (epidermal growth factor receptor)
- EGR1 (early growth response 1)
- GDF15 (growth differentiation factor 15)
- HMGB1 (high mobility group box 1)
- HRAS (HRas proto-oncogene, GTPase)
- JUN (Jun proto-oncogene, AP-1 transcription factor subunit)
- NFKB1 (nuclear factor kappa B subunit 1)
- PPARG (peroxisome proliferator activated receptor gamma)
- PRKAA1 (protein kinase AMP-activated catalytic subunit alpha 1)
- PRODH (proline dehydrogenase 1)
- PTGS2 (prostaglandin-endoperoxide synthase 2)
- XIAP (X-linked inhibitor of apoptosis)
